Organism: Homo sapiens
Source: miEAA, NPInter mature

microRNAs (14):
- hsa-miR-520a-5p
- hsa-miR-4770
- hsa-miR-143-3p
- hsa-miR-6088
- hsa-miR-106b-3p
- hsa-miR-615-3p
- hsa-miR-520f-3p
- hsa-miR-382-5p
- hsa-miR-302a-3p
- hsa-miR-758-3p
- hsa-miR-16-1-3p
- hsa-miR-670-5p
- hsa-miR-212-5p
- hsa-miR-324-3p

microRNA set: DAP3
